GSS
Homo sapiens, Harmonizome dataset CCLE Cell Line Gene Expression Profiles

A immortal human stomach-derived cell line cell that has the characteristics: Human gastric cancer cell line derived from metastasis at liver. (Cell Line Ontology, CLO_0050795)

Set type: cell line
Association: gene-cell line associations by differential expression of gene across cell lines
Measurement: gene expression by microarray

High expression (528):
MYH7B, DNAH12, LINC00540, EGR2, WDR88, TTLL4, NXT1, GZF1, ZNF337, USP47, WDR37, SEC14L5, ZNF853, GJB1, SPTBN5, FBXO15, LARGE2, CDC34, FAM53A, CHADL, SLC1A5, PLEKHB1, NANP, CA6, TMEM51-AS1,
ASMTL, FHDC1, SCN5A, EXOC2, MAML1, NUP37, PEX3, AIMP2, SHISA9, DEFA5, ARNT2, INHBB, EIF4G2, PCMTD2, ASCL2, RACK1, CGNL1, FGF4, LOC100507537, FGF19, DLGAP1, FGF20, SLCO3A1, ALLC, BRD4,
BRD7, MED13, TMEM143, RP9P, XRN2, APLP2, GSS, NINL, FRAT1, RBAK, IPO7, USP42, CSGALNACT1, AMMECR1L, FGF3, SLMAP, CAB39L, RNF44, DPF2, ZNF503, WIF1, SP5, CEMIP2, GGT7, PDE2A,
FGFRL1, PHF2P1, TMEM41B, PSMG1, CPLX2, KIF26B, BEAN1, GAGE1, FBLN2, C19orf48P, ADRA2C, ZBED1, H19, ACSS2, C20orf96, MICU3, CES5A, SPMIP4, ASPSCR1, PTK7, LINC01549, RP9, CEP112, TRAF5, EPC2,
ZDHHC2, SP6, LOC401068, DHX35, KRT40, CNNM1, NSMF, GPR155, NOTUM, BOD1, ZBTB46, TMEM185B, ARSI, NONO, GABRA1, LATS1, FOXF2, RNFT1, RAB6A, TMEM52, NKD1, RNF216, KRTAP3-2, NOX3, ARG2,
ADO, NEK3, SNHG1, ZNF204P, LAMC3, ZNF12, TBC1D20, BRSK2, LOC100507054, SPATA13, KDM4C, FOXK1, METTL6, CD99P1, ARSG, CNTN5, TXNL1, SEMA3D, CLEC3A, ANGPT2, ZNF385C, CST3, BRWD3, ZNF391, KITLG,
ATRX, ZNF202, ZCCHC3, HEYL, RBSN, ERVMER34-1, HSPA12A, FBN3, ATP9A, RAB11FIP4, CDCA7L, CILK1, INTS15, FGF9, MOB2, ACTR5, MAN2A1, PDGFA, FOXC1, FGF21, KRTAP3-3, SLC6A1, SH3RF3, CCDC59, RASGEF1C,
ZBTB2, C17orf75, EDAR, ANO7, EIF3J, ZNF621, SLC13A3, FOXQ1, FGD5, PIK3C2A, RHOT1, FANCF, INTS10, RLIM, SLC5A12, CEBPB, PCDHGB7, PROX1-AS1, MTNR1A, SNAI1, DOK7, TRIB3, BRIP1, CCNJ, FAM90A1,
CEBPG, HTR2C, SENP6, NAPB, ULBP1, HEY2, SHC2, ZNF783, CLPX, ZBTB49, PECR, ROBO1, MIB2, HDAC9, SLC9A3-OT1, C1GALT1, NSD1, CUL5, CDH19, DACH1, TCEAL4, ARMCX5, ZNF26, TMEM120A, IGSF5,
ZC3H8, CYB5B, PROX1, KIZ, NPHP4, BRPF3, CLGN, GABRG2, NARS1, CASC2, ADGRD1, PPDPFL, KRTAP2-2, ZNF260, SLC45A1, LMF1, HCN2, KCTD15, ANKRD37, NKAPD1, ATP6V0A4, ZNF485, XPOT, ZNF710, SCRN3,
PRDM10, SIAH1, KLK15, ISM2, CD8A, TMEM196, CHRNA1, EIF2AK1, PARG, BLTP3A, MAPK6, IGF2-AS, LSM11, FAAP100, RFPL2, DNAH14, AASDHPPT, ATP6V1E2, CDKL2, SFMBT1, HCRTR2, NUP160, SAP30L, SLC46A1, PALM,
TRPC4AP, NUDT13, USP8, FYRD1, ETS2, CREG1, RALGAPB, TMEM74B, MSANTD4, ZNF239, FGL2, NFATC3, FRAT2, ZNF268, UPF3B, PHKA1, ZNF142, AZI2, HRK, LINC02875, SDK2, LRP3, ZFAS1, COLEC11, SORBS1,
ALKBH8, CALML3, FAM13C, SGF29, RNF113A, COL9A3, FUT1, HUS1B, NKAP, DNAJA2, TET1, RAB5A, CSKMT, KIF19, FNDC3A, ICE1, LIN9, SLC25A43, PCCA, ULBP3, STRA6, ACTL8, ZSCAN32, SRSF12, MECP2,
ZNF37BP, TLNRD1, ADNP, M1AP, PRDM16, TMEM232, GAREM2, LOC100379224, CBX4, ZCCHC14, ADGRG1, ARL5B, ACVR2B, ARMCX3, PRAG1, AIFM2, ZNF225, UBA2, ZNF569, KIF26A, SOX8, FRA10AC1, SRSF8, CCL24, HECTD4,
WAC, ZBED5, ABHD6, SMIM26, RANBP17, HIVEP2, CSRNP2, LOC643085, ZNF468, ZNF233, SHANK2, DOCK3, CEP72, TDRD1, PEX16, SOX14, ADAT2, ZNF140, TTYH1, HEATR3, MISO1, NKAPP1, NLE1, SOX6, MYEOV,
SLC16A6, GAD1, FAXC, HNRNPH3, SOX12, SBF2, SSTR1, DNAJC24, LRRC37B, VPS54, ZNF594, LIME1, CTR9, GARS1, NDE1, BORCS7, SPDL1, ZNRF3, A2M, LEMD3, CCDC174, WDSUB1, KREMEN1, TXLNG, AGAP1,
AAR2, PABPC1L, PRR5, DENND2B, MRPL22, SMAP1, RPS21, COL9A2, RASSF6, CLASP2, PDCD6, FMO3, TFB1M, CYP2R1, KRR1, NCOA6, CFAP418, TOX3, ADARB2, RAB42, NT5C3A, NKAIN3, ZPR1, SPPL3, TNNI2,
SETD5, KIAA1191, AMZ2, LANCL2, KLRC4, MTMR9, MCF2L-AS1, GEMIN5, TMEM51, ZNF354A, RPL4, MME, ZNF302, LAMP3, RPL32P3, YIPF6, MAML2, AXIN2, CDC42EP4, KMT5B, CCDC171, NR1D2, UBTD2, CWF19L2, NAP1L2,
MFAP3, CEP164, UBE4A, TUBBP5, LARP1B, ALG9, RPS3, TRPV6, CYP17A1, SNHG8, CNOT6, CNPY1, TBC1D30, IGDCC3, XK, PCP4, LRPPRC, GOSR1, ANTKMT, ZNF383, SOX9, JHY, GABRB2, ZNF777, ZRANB1,
FRMPD1, SHISA8, ARHGEF12, NIFK, BLTP3B, LCLAT1, DUSP22, ARFGAP2, FTCDNL1, PCDHB6, TIMM21, SALL4, CSNK2A1, SPAST, RHOQ, MTHFD1L, NARS2, GPT2, ABHD2, GPR83, KRTAP4-7, APCDD1, ZIC1, NIPSNAP2, TARS1,
HDAC4, FAM220A, H1-9P, ACAP3, LOC646762, ZCWPW2, LRRC49, DIAPH2, SLC9A3, LOC100507564, AGO1, PTPN11, DENND5A, SYT8, BAMBI, KCNJ5-AS1, PLPPR4, KRTAP1-1, BMP7, LINC02145, FBXW4, RPL23, LDHC, ZNF473, MID2,
ZNF420, SNORC, ZNF227

Low expression (748):
ECH1, CATSPERZ, IFNL1, RBFOX1, CLECL1, LOC729173, IDNK, LOC100506558, TTLL6, LOC200772, TCN2, MINK1, TAAR8, LILRB3, TAT, SPRR4, CA9, PLA2G2A, SHISA5, HTR4, MAP7D3, ARSF, CCL13, SIGLEC5, CMC2,
CASP8, IQSEC3, SGIP1, MYBPC3, LEKR1, PLA2G2D, WSCD2, CCL19, TXNDC2, GDAP1L1, KCNH4, TRIM69, SYT2, SCUBE3, LOC100506504, COX4I1, RTL8A, NUDC, PALS2, SPMIP9, KCNK3, CEACAM4, ME2, CCER1, SNPH,
H2BC14, PRF1, MNDA, ITGB3, LYPD5, PSG4, IL17C, WDR1, DELEC1, MROH2B, TBXA2R, PHOX2B, NFKBIA, HCN3, CARTPT, C1orf105, ENC1, LOC100507443, H1-7, TMEM270, FCMR, AEBP2, SAG, ZNF605, STAC2,
BARHL1, TMX3, PTK6, PRR29, REC8, BBS10, B4GALNT3, CD22, GPR88, CCR5, KRT1, FAIM2, LOC100131347, PGR, GLP1R, CHCT1, ZNF563, ZNF804A, DYDC2, SYNPO, PRB3, C6orf15, GCNT3, ALPL, SEM1,
STAT6, SIGLEC7, C22orf42, COL8A2, PRRG3, SGCD, PCDH9, TMEM50A, HSPA12B, ZDHHC7, SCOC, TRIM3, ERN2, SMAD4, CD6, ACRV1, FAM161B, NAA20, DEFB132, MCMDC2, SCGN, PAX1, TRIM21, SPX, SPARCL1,
MMP13, SSTR3, CFAP119, ELAC1, CD8B, TBC1D10C, NPM2, CXCL14, BSN, HIGD1B, GOLGA7B, EVC, TMEM139, SIX3, COL1A2, MS4A4A, DERL3, GMPPB, DRD2, ZBTB16, HIVEP3, ITGA10, NOX5, CADM3, SRD5A2,
KRTAP4-5, ALS2CL, RIBC2, PDE6A, NOS1, AQP3, OR12D2, PTGDR, RFPL1, FOLR3, SCGB3A1, MRO, RGS11, MYLK-AS1, RAMP3, TRAV6, PLIN1, CLEC3B, LRCH4, MUC12, AIF1, SH2D4B, IMPG2, PKNOX2, PIM1,
LOC100505727, RSRP1, ITGAD, SIGLEC9, IST1, MEX3C, SEZ6, ZBED8L, CCM2, LINC02873, ILDR1, GSC, SLC8A1, CTSK, SPATA32, LGALS4, SYCE1L, LOC339666, GUK1, MIA2, PTPN23, TNFSF18, ZNF843, EMILIN3, GARIN5B,
HTR3B, CCDC116, C1orf210, LOC100505622, RPGRIP1, ANO2, KCNAB2, MC2R, WNK3, UBASH3A, GFRA1, PROCA1, SMAD5-AS1, LOC100130502, KCNS2, MUC13, KRTAP4-3, IQCF5, IHH, ZC3H12A, TUSC2, CHRNA2, CYP2A13, ADGRF3, HOXD13,
C8orf34, RFPL1S, FHL5, MXRA5, ZNF541, TERF2IP, FAM110D, CRTC1, NOTCH4, WWC3, SHOC1, CRMA, DLEC1, TRAF1, SPDEF, CCDC60, FAM13A-AS1, AP1G1, OTOF, PTGER3, TRIM5, MGC27382, TXK, LOC100506725, TRIM55,
CETP, EMC8, PTPN7, LMAN1L, ZNF469, LOC285692, MYOZ3, PIK3R3, SSC5D, GALNT8, PTGS1, RAPGEF6, CYP19A1, LOC253573, CYP46A1, FSIP2, LOC100652824, FOXN1, CDYL2, LINC00163, SLC8A3, USP19, FGF6, SPMIP2, IL22RA1,
TMEM95, YPEL3, MAGI2-AS3, TAPBPL, FIGLA, WT1-AS, LOC100505478, NTRK3, AHSG, PSME1, ADORA3, FEZ1, PRKACA, NTF3, LINC00488, RAB3A, MESP2, TAS2R50, SNX29, ZNF626, GABARAPL2, CCDC70, CACNA1A, NDUFA2, SELPLG,
ZNHIT1, LOC100507477, LY9, OR10H2, TMEM229B, QRICH1, TMEM266, MRC2, MYORG, ASB16, PSMD7, PLPPR2, ALDOA, SH3BGRL3, TGM7, DDN, RIMS1, ZNF568, SYT15, RTP3, USP4, CAP1, EXOC3L2, FGF5, CNGB3,
CASP10, MDS2, FBXW9, CFAP61, EDN3, SERPINB3, SMC1B, ADAM23, SEMA6D, LINC00487, LOC100271832, IGKC, ZNF683, MYH10, DAOA, HAO1, GLRA2, CARMIL2, PAX3, CACNA1G, OR2S2, CXCR6, LOC100289495, PPP1R27, RHOH,
DCTN3, HMGCS2, LOC100507642, PWRN2, NXPH3, LRRC32, INSM2, GPR4, UQCRQ, KRABD3, TMEM190, CSF1R, CABP4, FAM120B, BCORP1, ACP3, SLC27A6, HBE1, CEACAM3, SLC22A14, SLC36A4, GUCY1A1, LOC284379, CD5L, TRPV2,
EPHA1, ARL6IP5, ZMYND8, TEX38, PAFAH2, TGM5, NDOR1, GUCA2A, LHCGR, CIMAP3, ETV7, THY1, SHD, C15orf62, TSSK1B, CST7, KLLN, CD28, LOC100506374, GGT5, STX12, CA1, LPAR3, MIR3936HG, IKZF1,
MARCO, LOC100506047, ANKRD35, AGXT2, FBXL5, ZMYND10, DNAI1, PRSS53, TAGLN3, C3orf49, CD52, TUBA4A, FTCD, C11orf21, TPI1, AVPR1B, MYH8, FAM163A, MYD88, ZDHHC18, LINC00308, SLAMF7, BPIFC, PRSS36, ATRNL1,
DIO2, ESR1, LY86, MMP16, C3AR1, AICDA, SPATA16, TUBG1, MAGEE2, GRIN1, LDAF1, CIDEB, TACR2, RAX2, CD177, PTGDS, POU3F4, DAAM2, CRHBP, TBXT, UTS2R, BTN3A1, HLA-DOA, NOX1, ARSL,
IGHD, RGS4, FUZ, TTTY15, CREB3L1, TAF10, RBMS2, ZCCHC17, ATP2B4, TULP2, FGD2, ANKRD2, OVGP1, LOC645321, IL9, PDE4A, PLEK, CLEC4G, DEMA1, MYL2, UBQLNL, RGR, CLDN2, ROBO4, CRIP3,
PLAUR, HSP90AA1, NKX2-1, NAALADL2, CNMD, BEX1, LOC100507530, SEZ6L, CNGB1, LINC00208, GLRX, CMIP, MOBP, POM121L12, OVOL3, TCEANC2, OR2L2, RAMP2, ANKS4B, LINC00473, LOC339874, IL2RG, TRPC6, TRIM67, FIS1,
MLNR, CYB561D2, CCNP, TSGA13, LRRC17, HAAO, TBXAS1, APOL1, TM6SF2, B3GNT6, FADS1, DUSP23, KMO, LGALS12, NEUROG1, SLC12A1, FCN3, CD1E, JADE2, TBCEL, ZNF503-AS1, MAGEA11, LRRC2, RIMS4, C2,
RGS6, LIPE, RABL6, ATP6V1E1, GSG1L, MPHOSPH6, CHRNB2, ANXA6, PML, SOX17, APOH, PRRX1, TRANK1, PSMB1, HSBP1, LYG1, TUBA1C, ADRB3, HCCAT5, ANK1, ADORA1, COPE, ZXDA, DHRS9, ING4,
BMP15, DNAAF1, RLBP1, FGF10, CARMN, HHLA2, RTL8C, ANXA10, IQCF3, POMK, LINC03122, GFRA2, TRIM42, MIR1-1HG, NEDD8, NFATC4, RHBG, SNCA, NOBOX, ATP2B2, ATP13A5, GNGT2, OR51I1, FAM20A, SKA2,
OASL, UBXN10, SERPINA5, POU4F3, TCEA2, FLI1, HLA-DOB, LGALS1, SHC3, SPA17, GBA3, GNB2, FAM131B, KIF9, CLEC14A, MIAT, SFTPB, DHDDS, TRAF3IP2, ADPRH, OR2H1, TENT5B, WNT7B, GFRA4, G6PC1,
SLC19A3, CADPS, GBGT1, FAM47B, PCDHGB5, TCHH, CAPZB, ODAM, PRAF2, ERBB2, IL31RA, MARCHF3, GRHL3, DNAJC5B, KIR2DS4, ZNRF4, FLJ39080, SLC26A6, KLHL36, ALDH3A1, SSC4D, KERA, IL37, TSPAN32, DDIT4L,
RMDN3, HTR7, LRRC15, TIPE2, TUBA3C, NEGR1, PLA2G3, IGLV2-14, ZC3H7B, DTX2P1-UPK3BP1-PMS2P11, LINC00326, PLIN4, ATP5PB, CALCB, RP1L1, LY6G6C, COX6B2, DDX24, CD200, GREM2, CDH10, TTR, TRIM38, TEX13B, IQGAP1,
CCND3, NALF2, PAH, BSND, CLDN10, FHOD1, THNSL2, GRHL2, GPX5, BEST2, COL20A1, SSUH2, AP1B1, COL27A1, GRIN2B, TEK, KLK9, HOXA11-AS, CLEC4C, ADAD2, CORO6, TAS2R13, INSL4, TMED8, DAPL1,
PAX5, SLC44A2, UCA1, SYNDIG1L, PSMB2, LPIN3, WNK4, IFI6, SLC6A17, SMAD6, OR7A5, HTR1D, KRT83, POU2F2, PTCRA, LINC00092, CISH, ADAM20, DGCR5, FRZB, EBF2, EDARADD, ADAM33, BMPER, PCDH12,
DNAH3, IRAG2, MIR31HG, IL10, RNASE3, LYL1, DCN, LINC00471, REG4, TMPRSS6, GATA2, TREML1, PTGER1, TIMD4, FAM162A, ZNF254, NEUROD2, LINC00307, TEX22, RAB3D, HEPACAM2, MSN, EGFLAM-AS2, MAP4K1, NTM,
VSX1, CLDN15, LMF2, TMEM72-AS1, FMO1, VPS18, PAX8, HIVEP1, LAMA3, GBX2, SCNN1A, TTC9B, M6PR, C1S, CFAP157, SOX15, SCP2, KRT75, SYT5, C14orf119, LRRC18, PLCXD2, CERS3
